# Charcot-Marie-Tooth disease dominant intermediate F

Organism: Xenopus laevis
Source: Alliance of Genome Resources disease annotations
Evidence codes: IEA electronic annotation

A Charcot-Marie-Tooth disease intermediate type that has material basis in heterozygous mutation in the GNB4 gene on chromosome 3q28.

Associated genes (2):
- gnb4.L (guanine nucleotide binding protein (G protein), beta polypeptide 4 L homeolog): implicated via orthology, IEA based on GNB4 (Hsa)
- gnb4.S (guanine nucleotide binding protein (G protein), beta polypeptide 4 S homeolog): implicated via orthology, IEA based on GNB4 (Hsa)

Identifier: DOID:0110206
Synonyms: autosomal dominant intermediate Charcot-Marie-Tooth disease type F; CMTDIF; GNB4-RELATED CONDITION
Parent terms: is a Charcot-Marie-Tooth disease intermediate type; is a autosomal dominant disease
